HID Syndrome
Rattus norvegicus, Rat Genome Database disease ontology annotations

Identifier: DOID:9008762
Synonyms: Hystrix-Like Ichthyosis with Deafness
Parent terms: is a sensorineural hearing loss; is a ichthyosis; is a syndrome
Evidence codes: ISO sequence orthology

Genes annotated directly (1):
- Gjb2 (gap junction protein, beta 2): ISO from CTD; ISO from OMIM; ISO from ClinVar PMID:10049954; 1 more
